inner dynein arm
Mus musculus, Gene Ontology annotations

Inner arm structure present on the outer doublet microtubules of ciliary and flagellar axonemes. The structure of inner dynein arms is complex and may vary within the axoneme. Inner dynein arms are heteromeric, comprising 8 different heavy chains and various subunits. Inner and outer dynein arms have different functions in the generation of microtubule-based motility.

Identifier: GO:0036156
Synonyms: inner dynein arm complex
Parent terms: is a axonemal dynein complex
Aspect: cellular component
Evidence codes: IBA biological aspect of ancestor; IEA electronic annotation; ISM sequence model; ISO sequence orthology

Genes annotated directly (12):
- Dnah10 (dynein, axonemal, heavy chain 10): part of, ISM PMID:9373155
- Dnah6 (dynein, axonemal, heavy chain 6): part of, ISM PMID:9373155
- Dnah7c (dynein, axonemal, heavy chain 7C): part of, IBA; ISO
- Dnah7a (dynein, axonemal, heavy chain 7A): part of, IBA; ISO; ISM PMID:9373155
- Dnah1 (dynein, axonemal, heavy chain 1): part of, IEA; ISO; ISM PMID:9373155
- Dnah12 (dynein, axonemal, heavy chain 12): part of, IBA; ISM PMID:9373155
- Dnai7 (dynein axonemal intermediate chain 7): part of, ISO
- Dnah7b (dynein, axonemal, heavy chain 7B): part of, IBA; ISO
- Dnah2 (dynein, axonemal, heavy chain 2): part of, ISO; ISM PMID:9373155
- Dnai3 (dynein axonemal intermediate chain 3): part of, IBA
- Dnah3 (dynein, axonemal, heavy chain 3): part of, IBA; ISM PMID:9373155
- Dnhd1 (dynein heavy chain domain 1): part of, IBA
